Organism: Mus musculus
Source: miEAA, GO Annotations indirect mature

microRNAs (47):
- mmu-miR-106a-5p
- mmu-miR-106b-5p
- mmu-miR-1192
- mmu-miR-1258-5p
- mmu-miR-125a-3p
- mmu-miR-133a-3p
- mmu-miR-155-5p
- mmu-miR-17-5p
- mmu-miR-1a-3p
- mmu-miR-205-5p
- mmu-miR-206-3p
- mmu-miR-20a-5p
- mmu-miR-20b-5p
- mmu-miR-297a-5p
- mmu-miR-3065-5p
- mmu-miR-3069-3p
- mmu-miR-3093-3p
- mmu-miR-3095-3p
- mmu-miR-30e-5p
- mmu-miR-329-3p
- mmu-miR-342-3p
- mmu-miR-344-3p
- mmu-miR-362-3p
- mmu-miR-362-5p
- mmu-miR-363-5p
- mmu-miR-377-3p
- mmu-miR-466f-3p
- mmu-miR-466m-3p
- mmu-miR-466o-3p
- mmu-miR-466q
- mmu-miR-467f
- mmu-miR-495-3p
- mmu-miR-499-5p
- mmu-miR-5101
- mmu-miR-541-5p
- mmu-miR-5626-3p
- mmu-miR-669c-3p
- mmu-miR-669f-3p
- mmu-miR-672-3p
- mmu-miR-686
- mmu-miR-6998-3p
- mmu-miR-7018-5p
- mmu-miR-7025-5p
- mmu-miR-703
- mmu-miR-709
- mmu-miR-7220-5p
- mmu-miR-93-5p

microRNA set: negative regulation of dendrite morphogenesis (GO:0050774)
